# IL-2 Signaling Pathway WP1319

Organism: Danio rerio
Source: FishEnrichr library WikiPathways 2018
Set type: genes taking part in a curated pathway

Genes (58):
bcl2a, cbl, chuk, cisha, creb1a, crk, crkl, eif3ba, eif4eb, ets2, foxo3b, fynb, gab2, grb2b, hsp90aa1.2, il2rb, irs1, itm2ba, jak1, jak2b, jak3, kras, lck, lyn, map2k1,
map2k2b, mapk1, mapk14a, mapk3, mapk8a, mapk9, mapkapk2a, mknk1, mtor, nfkb1, nr3c1, pik3ca, pik3cb, pik3cd, pik3cg, pik3r1, pik3r2, prkcz, ptk2bb, ptpn11a, ptpn6, rack1, raf1a, rela, rps6kb1b,
socs1a, stam, stam2, stat1a, stat3, syk, tert, zgc:64051
